PMC6961210-mmc4.xlsx-Colon DOWN-Ensembl Gene ID
Homo sapiens, Enrichr library Rummagene signatures

Study: PMC6961210
Set type: gene sets mined from supplementary tables of open-access papers
Resource: https://rummagene.com/

Labelled down (630):
MAP3K14, KCNN4, WDFY4, ORAI3, TRIM25, ANKRD37, ADGRG5, LTO1, MAP4K1, SLAMF6, ZNF710, PRF1, HLA-DQA1, TIPE2, SNX11, NOD2, TRAFD1, IRF3, GPR183, GMIP, CYREN, LILRA4, RTP4, TEC, ADA,
ZNF274, PLEKHO2, PPM1M, SPI1, CIITA, APOL4, CD84, RAB43, RASGRP2, PRKCD, SRC, ARHGAP45, PRKD2, LY75-CD302, APOBEC3G, VOPP1, MR1, MIX23, LGALS9, AKNA, FCGR2B, LIMD2, NUP210, TYK2, SH3TC1,
NADK, CGAS, MOB1A, BATF, ICAM1, PLK3, IL27RA, ST6GAL1, CTSH, CYBA, AMPD3, PLCB2, MTCP1, HCK, PHF11, BMF, RNASEK, CDC42SE2, MZB1, NRIP3, ING1, LILRB2, TGIF2, CD300LF, JCHAIN,
RAP1A, GZMB, DALRD3, TASL, SLC15A4, IL18BP, TMC8, H4C8, CSF2RB, RAB26, DDX51, AK2, TMC6, CNPY4, SWSAP1, FBXL22, DUSP22, RILPL2, RHOF, TANK, PIK3IP1, PLCG2, PREX1, RAB37, HLA-DQB2,
BID, CCDC32, JAK3, MTG1, BIRC3, DOCK2, TAPBP, ADAM19, HERPUD1, ABHD16A, PRORP, KSR1, BATF3, JMJD7, MAN2B1, REG1A, BST2, PTK2B, GPR15, TNFAIP8, NAGK, CDH23, HLA-DQA2, PLEKHO1, CD52,
HOMER2, DHFR, SLFN11, RNF166, PSMB8, POU2F2, HSH2D, RAC2, HLA-DRB4, APOL2, RELT, ADAM28, ATP13A1, MNMIP1, RHOH, FCGR2C, STAT6, WASH2P, HLA-DRB1, ZMAT1, CRTC2, IRF9, RCBTB2, SYK, PPP1R9B,
IGLL1, RASGRP3, NBN, PHF19, HLA-DRB3, TOX, RHOG, GLB1L2, ARPC3, HLA-DRB5, FGD3, GPHRB, ACAP1, ZNF580, FCER2, N4BP3, SYNGR2, PPP1R18, PTAFR, WASH6P, FCRL5, ARHGAP9, MNDA, NECAP2, ZNF446,
DENND1C, CYBB, ZNF7, MAP3K8, EVI2A, PARP10, BTN2A1, ZCCHC2, MICB, CD40, PTPRCAP, PIF1, RIN3, PSMB9, RGS16, RBP1, CYTH1, CCDC17, H4C4, SLC25A45, ADAR, KDM4B, KLHL6, DOK3, BACH2,
FCHO1, U2AF1L4, APOBEC3F, RAP2C, PVRIG, ACBD6, LAPTM5, CLASRP, SIRAL2, DPEP2, MSN, LY75, HELQ, HVCN1, PIM2, RELB, GPSM3, MSL3, MFNG, CHST11, SKAP2, SLAMF1, ERFL, TBC1D22A, IL10RA,
TMEM51, CD53, SAMSN1, GMFG, LCP1, HLA-DQB1, NFKB2, B2M, ANKDD1A, CD72, OAS3, LY86, NCF1B, IRF7, CD37, APOL3, SCIMP, PFKFB4, AIF1, NCF2, WARS1, RNASE6, NFATC1, LPXN, GIPR,
SOWAHD, PRKX, COX20, TRAF3, H4C15, MYO1E, GRB2, PRDM1, SRGN, STK10, LRRK1, PRR7, TAP2, PPP1R3E, FERMT3, NCF1C, MS4A1, SH3BP1, ZNF836, HLA-DOA, TTC32, WAS, H4C1, CHAD, EBI3,
WDR59, DTX4, CD300A, IFI44, SMAP2, RAPGEF1, POLH, NDE1, MICA, SASH3, ACTR3, STAT2, LYN, CD3E, APOBEC3H, PARP4, NRROS, NDST2, AREL1, PLEK, FCMR, MX2, ZBTB48, MOB3A, TOR3A,
SIGLEC10, STK11IP, PABPC1L, UVRAG, ZNF764, LHX4, ITGB2, HCLS1, SFI1, LAT2, ENTPD1, TIFA, CD274, BLK, TMEM268, PRKY, PSD4, TAF1C, APOBEC3D, IL12RB1, WDR91, DBNL, ZNF841, NFKBIE, OAS2,
NUDT17, SIGLEC11, DGKA, SPIB, CD74, TSPAN33, DHX58, CDAN1, TNFSF4, H4C6, CSK, FCHSD2, RNASET2, VAMP1, H4C5, TRPV2, APOL1, STAT1, SLFN13, PTPN1, ANO9, PLD1, WFIKKN1, USP4, GFI1,
HOXB4, SGSM3, CD86, TMEM243, H4C14, FNBP1, ERO1B, EIF2AK3, VAV2, RINL, DUSP2, NBEAL2, WASH3P, EDEM1, NFKB1, GPHRA, ARID5A, APOBEC3B, NMI, NEK6, MREG, IRF5, DYNLT2, CRYBG1, SFMBT2,
UBE2L6, CD38, RUBCNL, APBB1IP, ARHGEF7, TRAF1, STAP1, INPP5D, C1QL1, SLC1A4, UNC13D, ISG20, SACK1E, LPCAT2, MMP9, MAP4K2, ADPRH, TEP1, OAS1, ICOSLG, DOK2, CYBC1, LILRA1, DOCK10, HEXD,
IER5, TMSB4X, LTA4H, SPN, RAB8A, IGLL5, P2RX5, TYW5, SHFL, SHF, ADAM8, MSL2, CDPF1, HLA-DMB, MBD2, CCDC142, IFI30, SLC16A11, WASH4P, CD22, REG1B, SNX20, RBM4, LILRB5, TMEM53,
LACTB, H4C9, EHD1, TRIM69, H4C16, NSMCE3, DPP3, FBXO6, PARVG, ZMIZ2, TNFSF9, BTN2A3P, TNFRSF13B, CTRL, IL16, STAT5A, UBE2J1, CD79A, PARVB, DHFR2, RFX5, TMEM255A, CD83, PYCARD, TXNDC11,
TMEM102, SEMA7A, TGFB1, TAP1, MYO9B, CAB39, H4C12, REM2, CD48, PDF, ZNF267, GCSAM, CHAMP1, TNIP1, TCIRG1, LGALS9C, ALOX5AP, SAMD10, IL10RB, HIC1, CARD11, RUNX3, TNFRSF13C, VASP, SIGLEC16,
SIDT1, PJVK, SEPTIN9, NFKBID, CXCR4, SSBP4, FGR, ELMO1, PLEKHA2, CCR10, TYMP, GZMH, HLA-DMA, LILRA2, JOSD1, MADCAM1, RGS1, SLC17A9, LMNB1, TNF, ATF5, LSP1, SHKBP1, LPAR2, PYHIN1,
UNC119, ERN1, FGD2, IFI35, SLC2A6, TRERF1, BCL2, CD69, PPP1R16B, LILRA3, SLC25A19, EMB, HLA-DRA, MPP1, MCOLN2, CDK10, SNX29P2, SIT1, RCE1, COTL1, BCL2A1, PTPN6, RCSD1, PIK3R5, POFUT4,
ELL3, LILRA6, MSC, MX1, TAPBPL, INTS6L, SERPINB9, TRIM14, CAP1, SH3BP2, LCK, EGR2, UQCC6, BTK, IRAG2, MICAL1, IL24, ZC3H12D, TNFRSF14, LILRB1, DUSP28, CARMIL2, FCRL3, HEXIM1, RHBDF2,
IFIH1, SLC15A3, RNF10, GPR132, SNX29, CERKL, CD82, ARHGAP30, IRF4, ARF6, PTPN22, IFNAR2, POU2AF1, WIPF1, TFEB, ACTR2, FKBP11, GZMM, SNAI3, COX18, BTN2A2, EGLN2, SAP30, ALAS1, TNFRSF1B,
DOK1, TBC1D10C, BTG1, LGALS9B, IFIT3, MSANTD2, PTBP3, SNX25, RPS6KA1, H4C11, MEPCE, MCUB, TRAF4, ZNF318, ST3GAL2, ALOX5, GADD45B, THEMIS2, TRIM26, FMNL3, FCGR2A, ADCY7, TNFAIP3, ATP2A3, SETMAR,
RGS19, PGGHG, H4C2, NCF1, VWA5A, CD302, GSDME, REC8, CLEC2D, ABI3, ACSF3, TMEM273, NLRC5, H4C13, SEMA4A, ABCA7, IRF8, H4C3, TRIM21, SLAMF7, PSMB10, NCKAP1L, NFKBIA, MRNIP, WASHC1,
IKZF2, NCF4, MPEG1, FMNL1, NUB1
